GO term: 2',3'-cyclic-nucleotide 2'-phosphodiesterase activity
Species: Gallus gallus
Database: Gene Ontology annotations
Description: Catalysis of the reaction: nucleoside 2',3'-cyclic phosphate + H2O = nucleoside 3'-phosphate.
Identifier: GO:0008663
Parent terms: is a cyclic-nucleotide phosphodiesterase activity
Aspect: molecular function
Evidence codes: IBA biological aspect of ancestor

Genes annotated directly (1):
- ADPRM (ADP-ribose/CDP-alcohol diphosphatase, manganese dependent): enables, IBA
